trifluoperazine
Homo sapiens, DSigDB

Evidence: approved drug, PubChem bioassay activity

Targets (23):
- ATXN2 (ataxin 2): Potency 19.9526 uM
- CBX1 (chromobox 1): Potency 31.6228 uM
- CYP1A2 (cytochrome P450 family 1 subfamily A member 2)
- CYP2C19 (cytochrome P450 family 2 subfamily C member 19): Potency 1.9953 uM; Potency 12.5893 uM
- CYP2D6 (cytochrome P450 family 2 subfamily D member 6 (gene/pseudogene)): Potency 0.3162 uM; Potency 1.0 uM; Potency 1.9953 uM
- CYP3A4 (cytochrome P450 family 3 subfamily A member 4): Potency 15.8489 uM
- DRD1 (dopamine receptor D1): Potency 0.8913 uM
- EBP (EBP cholestenol delta-isomerase): Ki 0.008 uM
- EBPL (EBP like): Ki 0.0039 uM
- GLP1R (glucagon like peptide 1 receptor): Potency 8.9125 uM
- HTR2A (5-hydroxytryptamine receptor 2A)
- HTR2C (5-hydroxytryptamine receptor 2C)
- KCNH2 (potassium voltage-gated channel subfamily H member 2): IC50 6.226 uM
- MAPK1 (mitogen-activated protein kinase 1): Potency 25.1189 uM
- PTGER2 (prostaglandin E receptor 2)
- RAD52 (RAD52 DNA repair protein): AC50_uM 13.0 uM
- RGS4 (regulator of G protein signaling 4): Potency 18.8876 uM
- SMAD3 (SMAD family member 3)
- STK33 (serine/threonine kinase 33)
- TDP1 (tyrosyl-DNA phosphodiesterase 1): Potency 3.7192 uM; Potency 4.6109 uM; Potency 5.1735 uM; Potency 6.6138 uM
- THPO (thrombopoietin): Potency 15.8489 uM
- TP53 (tumor protein p53): Potency 15.8489 uM; Potency 19.9526 uM
- USP1 (ubiquitin specific peptidase 1): Potency 50.1187 uM
